# autosomal dominant intellectual developmental disorder type FRA12A

Organism: Saccharomyces cerevisiae S288C
Source: Alliance of Genome Resources disease annotations
Evidence codes: IEA electronic annotation

An autosomal dominant intellectual developmental disorder that has material basis in heterozygous expanded CGG repeat in the 5-prime untranslated region of the DIP2B gene on chromosome 12q13.

Associated genes (1):
- CMR2 (Cmr2p): implicated via orthology, IEA based on DIP2B (Hsa)

Identifier: DOID:0061049
Synonyms: intellectual disability, FRA12A type; mental retardation, FRA12A type
Parent terms: is a autosomal dominant intellectual developmental disorder; is a chromosomal disease
